Gene set: Stage III Colon Cancer
Species: Homo sapiens
Database: Enrichr library DisGeNET
Set type: genes associated with a disease
Resource: https://www.disgenet.org

Genes (23):
- VEGFC (vascular endothelial growth factor C)
- BRAF (B-Raf proto-oncogene, serine/threonine kinase)
- CEMIP (cell migration inducing hyaluronidase 1)
- CHPT1 (choline phosphotransferase 1)
- TYMS (thymidylate synthetase)
- BAX (BCL2 associated X, apoptosis regulator)
- EGFR (epidermal growth factor receptor)
- DHDDS (dehydrodolichyl diphosphate synthase subunit)
- EEF1A2 (eukaryotic translation elongation factor 1 alpha 2)
- CD44 (CD44 molecule (IN blood group))
- KRAS (KRas proto-oncogene, GTPase)
- MTHFR (methylenetetrahydrofolate reductase)
- MRE11 (MRE11 double strand break repair nuclease)
- CXCL8 (C-X-C motif chemokine ligand 8)
- VEGFA (vascular endothelial growth factor A)
- CXCL12 (C-X-C motif chemokine ligand 12)
- PIK3CA (phosphatidylinositol-4,5-bisphosphate 3-kinase catalytic subunit alpha)
- CXCR4 (C-X-C motif chemokine receptor 4)
- SMUG1 (single-strand-selective monofunctional uracil-DNA glycosylase 1)
- TP53 (tumor protein p53)
- CDX2 (caudal type homeobox 2)
- CAST (calpastatin)
- DPYD (dihydropyrimidine dehydrogenase)
